Organism: Aspergillus nidulans FGSC A4
Source: Gene Ontology annotations
Aspect: biological process
Evidence codes: IBA biological aspect of ancestor; IEA electronic annotation

Genes annotated directly: involved in, IBA (5):
- ANIA_11128
- ANIA_11131
- ptkA
- spt5
- spt6 (chromatin-remodeling histone chaperone SPT6)

Genes annotated directly: involved in, IBA; IEA (4):
ANIA_06178, ANIA_01369, ANIA_04861, spt4

Genes annotated directly: involved in, IEA (9):
- ANIA_00192 (DNA-directed RNA polymerase core subunit RPB8)
- ANIA_00253 (DNA topoisomerase 1)
- ANIA_00752 (DNA-directed RNA polymerase core subunit RPB5)
- ANIA_00809 (DNA-directed RNA polymerase II core subunit RPO21)
- ANIA_01521 (DNA-directed RNA polymerase II subunit RPB7)
- ANIA_05894 (CDC73 C-terminal domain-containing protein)
- ANIA_05910 (uncharacterized protein)
- ccr4
- htz1 (histone H2AZ)

Further genes annotated to more specific terms (2):
spt16, ANIA_07905

GO term: transcription elongation by RNA polymerase II
The extension of an RNA molecule after transcription pausing and promoter clearance at an RNA polymerase II promoter by the addition of ribonucleotides catalyzed by RNA polymerase II.
Identifier: GO:0006368
Synonyms: RNA elongation from Pol II promoter; transcription elongation by RNA polymerase II promoter; transcription elongation from RNA polymerase II promoter
Parent terms: is a DNA-templated transcription elongation; part of transcription by RNA polymerase II
Child terms with annotated genes: maintenance of transcriptional fidelity during transcription elongation by RNA polymerase II (1); transcription elongation-coupled chromatin remodeling (4)
